PMC4116208-pone.0103514.s006.xls-LuminalLike Vs ERBB2-Gene Symbol ERBB2
Homo sapiens, Enrichr library Rummagene kinases

Study: PMC4116208
Set type: gene sets mined from supplementary tables of open-access papers
Resource: https://rummagene.com/

Genes (64):
- AKR1B10 (aldo-keto reductase family 1 member B10)
- AKR1B15 (aldo-keto reductase family 1 member B15)
- ASS1 (argininosuccinate synthase 1)
- CA12 (carbonic anhydrase 12)
- CALML5 (calmodulin like 5)
- CEACAM1 (CEA cell adhesion molecule 1)
- CEACAM5 (CEA cell adhesion molecule 5)
- CEACAM6 (CEA cell adhesion molecule 6)
- CEACAM7 (CEA cell adhesion molecule 7)
- CLCA2 (chloride channel accessory 2)
- CP (ceruloplasmin)
- CPB1 (carboxypeptidase B1)
- CRISP3 (cysteine rich secretory protein 3)
- CXCL14 (C-X-C motif chemokine ligand 14)
- DCPH1 (damage control phosphatase 1)
- DNAJC12 (DnaJ heat shock protein family (Hsp40) member C12)
- ERBB2 (erb-b2 receptor tyrosine kinase 2)
- EVL (Enah/Vasp-like)
- FGG (fibrinogen gamma chain)
- GATA3 (GATA binding protein 3)
- GFRA1 (GDNF family receptor alpha 1)
- GRB7 (growth factor receptor bound protein 7)
- INAVA (innate immunity activator)
- KMO (kynurenine 3-monooxygenase)
- MMP1 (matrix metallopeptidase 1)
- NAT1 (N-acetyltransferase 1)
- NAT2 (N-acetyltransferase 2)
- NPY1R (neuropeptide Y receptor Y1)
- PADI2 (peptidyl arginine deiminase 2)
- PDZK1 (PDZ domain containing 1)
- PDZK1P1 (PDZ domain containing 1 pseudogene 1)
- PGAP3 (post-GPI attachment to proteins phospholipase 3)
- PNMT (phenylethanolamine N-methyltransferase)
- PROM1 (prominin 1)
- PSG1 (pregnancy specific beta-1-glycoprotein 1)
- PSG3 (pregnancy specific beta-1-glycoprotein 3)
- PSG4 (pregnancy specific beta-1-glycoprotein 4)
- PSG6 (pregnancy specific beta-1-glycoprotein 6)
- PSG7 (pregnancy specific beta-1-glycoprotein 7)
- PSG8 (pregnancy specific beta-1-glycoprotein 8)
- PSG9 (pregnancy specific beta-1-glycoprotein 9)
- PSMD3 (proteasome 26S subunit, non-ATPase 3)
- RETREG1 (reticulophagy regulator 1)
- RRM2 (ribonucleotide reductase regulatory subunit M2)
- S100A7 (S100 calcium binding protein A7)
- S100A7A (S100 calcium binding protein A7A)
- S100A7P3 (S100 calcium binding protein A7 pseudogene 3)
- S100A8 (S100 calcium binding protein A8)
- S100A9 (S100 calcium binding protein A9)
- SCUBE2 (signal peptide, CUB domain and EGF like domain containing 2)
- SDC1 (syndecan 1)
- SERHL (serine hydrolase like (pseudogene))
- SERHL2 (serine hydrolase like 2)
- SERPINA3 (serpin family A member 3)
- SLC39A6 (solute carrier family 39 member 6)
- SLPI (secretory leukocyte peptidase inhibitor)
- SOX11 (SRY-box transcription factor 11)
- STARD3 (StAR related lipid transfer domain containing 3)
- STC2 (stanniocalcin 2)
- TFF1 (trefoil factor 1)
- TFF3 (trefoil factor 3)
- TMEM45A (transmembrane protein 45A)
- TRPS1 (transcriptional repressor GATA binding 1)
- TSPAN8 (tetraspanin 8)
